Gene list: TFDP1
Species: Homo sapiens
Database: Harmonizome dataset Pathway Commons Protein-Protein Interactions
Description: transcription factor Dp-1. This gene encodes a member of a family of transcription factors that heterodimerize with E2F proteins to enhance their DNA-binding activity and promote transcription from E2F target genes. The encoded protein functions as part of this complex to control the transcriptional activity of numerous genes involved in cell cycle progression from G1 to S phase. Alternative splicing results in multiple transcript variants. Pseudogenes of this gene are found on chromosomes 1, 15, and X.[provided by RefSeq, Jan 2009] (NCBI Entrez Gene Database, 7027)
Link: http://www.ncbi.nlm.nih.gov/gene/7027
Set type: interacting protein
Association: protein-protein associations from low-throughput or high-throughput protein-protein interaction data
Measurement: association by data aggregation

Genes (101):
ATM, AXIN1, B2M, CBX3, CCNA2, CCND1, CCND2, CCND3, CCNE1, CCNE2, CDK1, CDK2, CDK3, CDK4, CDK6, CDKN1A, CDKN1B, CDKN2A, CEBPA, CHEK1, CSTB, CTNNB1, DVL1, DVL2, E2F1,
E2F2, E2F3, E2F4, E2F5, E2F6, EHMT1, EHMT2, EIF4H, ELAVL1, EPC1, GOLGA4, GSTM3, H4C6, HDAC1, HDAC2, HDAC3, HNRNPA2B1, HSBP1, ISCU, KDM5C, L3MBTL1, LIN37, LIN52, LIN54, LIN9,
MAX, MEF2C, MGA, MYBL1, MYBL2, MYL11, MYL12A, NCOR1, NLK, NPDC1, NPM1, NRF1, NSFL1C, PARK7, PCGF6, PDAP1, PRDX5, PRMT5, PRPF31, RB1, RBBP4, RBL1, RBL2, REST, RING1,
RNF2, RPLP1, RPLP2, RYBP, S100A7, SERTAD2, SIAH1, SIN3A, SLC4A2, SMAD3, SMAD4, SOCS3, SPI1, SRP9, TBL1XR1, TBP, TFDP2, TMLHE, TMOD3, TP53, TP53BP1, TRIM28, TRIM36, TSNAX, UBC,
YAF2
